Organism: Rattus norvegicus
Source: Alliance of Genome Resources disease annotations
Evidence codes: IEA electronic annotation

Associated genes (1):
- Mbl2 (mannose binding lectin 2): implicated via orthology, IEA based on MBL2 (Hsa)

Disease: cryptosporidiosis
A coccidiosis that involves a parasitic protozoan infection of the intestine of humans and a wide range of animals caused by Cryptosporidium species, through contaminated water and food, The symptoms include watery diarrhea, dehydration, weight loss, abdominal pain, fever, nausea and vomiting. Cryptosporidium infections have also been found in other digestive tract organs, the lungs, and conjunctiva. Immunocompromised persons are at greater risk of developing the infection.
Identifier: DOID:1733
Synonyms: cryptosporidial gastroenteritis; cryptosporidioses; infection by Cryptosporidium; intestinal cryptosporidiosis
Parent terms: is a coccidiosis; is a Parasitic Intestinal Diseases; is a Protozoan Infections, Animal
